Organism: Mus musculus
Source: MSigDB 2026.2.Mm, Mammalian Phenotype Ontology

Members (33):
- Aff4 (AF4/FMR2 family, member 4)
- Anxa13 (annexin A13)
- Atxn2 (ataxin 2)
- Cactin (cactin, spliceosome C complex subunit)
- Ces1c (carboxylesterase 1C)
- Chst8 (carbohydrate sulfotransferase 8)
- Cluh (clustered mitochondria homolog)
- Csnk1g2 (casein kinase 1, gamma 2)
- Cxcr2 (C-X-C motif chemokine receptor 2)
- Cyp19a1 (cytochrome P450, family 19, subfamily a, polypeptide 1)
- Ebf2 (early B cell factor 2)
- Fam53a (family with sequence similarity 53, member A)
- Gal (galanin and GMAP prepropeptide)
- Gm15551 (predicted gene 15551)
- Herc6 (hect domain and RLD 6)
- Ids (iduronate 2-sulfatase)
- Isx (intestine specific homeobox)
- Lhcgr (luteinizing hormone/choriogonadotropin receptor)
- Mpl (Mpl proto-oncogene, thrombopoietin receptor)
- Myoz1 (myozenin 1)
- Nfe2l2 (nuclear factor, erythroid derived 2, like 2)
- Nwd2 (NACHT and WD repeat domain containing 2)
- Prl3c1 (prolactin family 3, subfamily c, member 1)
- Prlr (prolactin receptor)
- Prss55 (serine protease 55)
- Sorl1 (sortilin-related receptor, LDLR class A repeats-containing)
- Stag1 (STAG1 cohesin complex component)
- Sult1e1 (sulfotransferase family 1E, member 1)
- Trex1 (three prime repair exonuclease 1)
- Tusc2 (tumor suppressor 2, mitochondrial calcium regulator)
- Uqcrh (ubiquinol-cytochrome c reductase hinge protein)
- Vamp4 (vesicle-associated membrane protein 4)
- Zfp746 (zinc finger protein 746)

Set: MP_ENLARGED_SEMINAL_VESICLE
increased size of one of the two folded, sac shaped, glands that is a diverticulum of the ductus deferens
Exact source: MP:0002997
